Organism: Homo sapiens
Source: Probes & Drugs

Targets (5):
- ALDH1A1 (aldehyde dehydrogenase 1 family member A1): biochemical pActivity 4.8
- HPGD (15-hydroxyprostaglandin dehydrogenase): biochemical pActivity 4.85
- POLB (DNA polymerase beta): biochemical pActivity 4.65
- TGR: biochemical pActivity 4.3
- TSHR (thyroid stimulating hormone receptor): biochemical pActivity 4.5

Compound: WAY-325456
